Organism: Macaca mulatta
Source: Gene Ontology annotations
Aspect: biological process
Evidence codes: IBA biological aspect of ancestor; IEA electronic annotation

Genes annotated directly (2):
- TMEM109 (transmembrane protein 109): involved in, IBA; IEA
- ATM (ATM serine/threonine kinase): involved in, IBA; IEA

Genes annotated directly: involved in, IEA (13):
ATR, EGR1, HRAS, HSF1, MAP3K20, MDM2, RPL26, TP53, TSPYL5, WRN, XRCC5, XRCC6, YAP1

GO term: cellular response to gamma radiation
Any process that results in a change in state or activity of a cell (in terms of movement, secretion, enzyme production, gene expression, etc.) as a result of a gamma radiation stimulus. Gamma radiation is a form of electromagnetic radiation (EMR) or light emission of a specific frequency produced from sub-atomic particle interaction, such as electron-positron annihilation and radioactive decay. Gamma rays are generally characterized as EMR having the highest frequency and energy, and also the shortest wavelength, within the electromagnetic radiation spectrum.
Identifier: GO:0071480
Parent terms: is a response to gamma radiation; is a cellular response to ionizing radiation
